microRNA set: EN2
Species: Homo sapiens
Database: miEAA, miRTarBase mature

microRNAs (102):
hsa-miR-27a-3p hsa-miR-4520-2-3p hsa-miR-6127 hsa-miR-130a-5p hsa-miR-543 hsa-miR-6838-5p hsa-miR-6827-5p hsa-miR-513a-5p hsa-miR-181a-5p hsa-miR-4533 hsa-miR-23a-3p hsa-miR-216a-3p hsa-miR-128-3p hsa-miR-23c hsa-miR-4717-3p hsa-miR-3148 hsa-miR-3150b-3p hsa-miR-3681-3p hsa-let-7e-5p hsa-miR-6792-5p hsa-miR-95-5p hsa-miR-873-5p hsa-miR-6070 hsa-miR-5009-5p hsa-miR-664a-3p
hsa-miR-1269a hsa-miR-4494 hsa-miR-4689 hsa-miR-4510 hsa-miR-424-5p hsa-let-7c-5p hsa-miR-3685 hsa-miR-15a-5p hsa-miR-23b-3p hsa-miR-744-5p hsa-miR-203a-3p hsa-miR-1298-5p hsa-miR-195-5p hsa-miR-6077 hsa-miR-3650 hsa-miR-124-5p hsa-miR-3942-5p hsa-miR-6891-5p hsa-miR-494-3p hsa-miR-487a-5p hsa-miR-6130 hsa-miR-6867-5p hsa-miR-181b-5p hsa-miR-147a hsa-miR-6880-5p
hsa-miR-574-5p hsa-miR-1286 hsa-miR-181d-5p hsa-miR-6876-5p hsa-miR-8058 hsa-miR-9-5p hsa-miR-5696 hsa-miR-922 hsa-miR-4434 hsa-miR-6804-5p hsa-miR-4779 hsa-miR-27b-3p hsa-miR-4262 hsa-miR-4476 hsa-miR-4784 hsa-miR-4291 hsa-miR-579-3p hsa-miR-107 hsa-miR-6133 hsa-miR-4455 hsa-miR-181c-5p hsa-miR-33a-5p hsa-miR-3173-3p hsa-miR-16-5p hsa-miR-103a-3p
hsa-miR-1269b hsa-miR-331-3p hsa-miR-8069 hsa-miR-545-3p hsa-miR-487b-5p hsa-miR-6858-5p hsa-miR-7850-5p hsa-miR-6818-5p hsa-miR-499b-5p hsa-miR-6873-5p hsa-miR-6129 hsa-miR-548c-3p hsa-miR-506-5p hsa-miR-7978 hsa-miR-4529-3p hsa-miR-4703-5p hsa-miR-6746-5p hsa-miR-4428 hsa-miR-384 hsa-miR-15b-5p hsa-miR-766-5p hsa-miR-5703 hsa-miR-497-5p hsa-miR-4710 hsa-miR-664b-3p
hsa-miR-892c-5p hsa-miR-4516
